Organism: Homo sapiens
Source: Rat Genome Database disease ontology annotations
Evidence codes: EXP inferred from experiment

Genes annotated directly (19):
- CYP1A1 (cytochrome P450 family 1 subfamily A member 1): EXP from CTD PMID:27592400
- LCORL (ligand dependent nuclear receptor corepressor like): EXP from CTD PMID:23202124
- AS3MT (arsenite methyltransferase): EXP from CTD PMID:26928318
- MBL2 (mannose binding lectin 2): EXP from CTD PMID:20923744
- DHRS9 (dehydrogenase/reductase 9): EXP from CTD PMID:34200176
- ADCY5 (adenylate cyclase 5): EXP from CTD PMID:23202124
- ADRB1 (adrenoceptor beta 1): EXP from CTD PMID:23202124
- ENPP2 (ectonucleotide pyrophosphatase/phosphodiesterase 2): EXP from CTD PMID:23866971
- AHR (aryl hydrocarbon receptor): EXP from CTD PMID:27592400
- LINC00908 (long independently transcribed non-coding RNA 908): EXP from CTD PMID:25982381
- CDKAL1 (CDKAL1 threonylcarbamoyladenosine tRNA methylthiotransferase): EXP from CTD PMID:23202124
- NFE2L2 (NFE2 like bZIP transcription factor 2): EXP from CTD PMID:39038764
- PON1 (paraoxonase 1): EXP from CTD PMID:17237730
- XRCC1 (X-ray repair cross complementing 1): EXP from CTD PMID:27592400
- H19 (H19 imprinted maternally expressed transcript): EXP from CTD PMID:31082282
- DLX5 (distal-less homeobox 5): EXP from CTD PMID:31082282
- HMGA2 (high mobility group AT-hook 2): EXP from CTD PMID:23202124
- HFE (homeostatic iron regulator): EXP from CTD PMID:20659343
- NDN (necdin, MAGE family member): EXP from CTD PMID:31082282

Further genes annotated to more specific terms (11):
- CTR9 (CTR9 component of Paf1/RNA polymerase II complex)
- DIS3 (DIS3 exosome endoribonuclease and 3'-5' exoribonuclease)
- DIS3L2 (DIS3 like 3'-5' exoribonuclease 2)
- HNF4A (hepatocyte nuclear factor 4 alpha)
- IGF1 (insulin like growth factor 1)
- IGFBP3 (insulin like growth factor binding protein 3)
- LIPC (lipase C, hepatic type)
- NF1 (neurofibromin 1)
- NYNRIN (NYN domain and retroviral integrase containing)
- RNF135 (ring finger protein 135)
- TRIM28 (tripartite motif containing 28)

Disease: Birth Weight
The mass or quantity of heaviness of an individual at BIRTH. It is expressed by units of pounds or kilograms.
Identifier: DOID:9003996
Synonyms: Birth Weights
Parent terms: is a Body Weight
Child terms with annotated genes: Fetal Macrosomia (11)
